# Human adenovirus 28 single-stranded DNA binding protein (gene: E2A)

Organism: Homo sapiens
Source: Enrichr library Virus-Host PPI P-HIPSTer 2020
Set type: human proteins that interact, or are predicted to interact, with a virus or viral protein
Resource: http://phipster.org/

Genes (36):
APP, BAG3, CDK2, CHERP, CSNK2A1, CTNNB1, EP300, ESR1, EZR, FN1, GRB2, H2AC11, H2AC4, H2AC7, H2BC21, H4C1, HLA-C, MACF1, MSN, NPM1, PRPF40A, SFN, SRC, STAT1, TCERG1,
TRIB3, TUBA1B, TUBA1C, UBC, UBD, YWHAB, YWHAE, YWHAG, YWHAH, YWHAQ, YWHAZ
